SDCCAG8 (Homo sapiens): relations recorded in curated interaction databases

SDCCAG8 interacts with AIMP2 (IntAct) [PMID 27224062]; ATN1 (IntAct) [PMID 32814053]; CCDC120 (IntAct/BioGRID) [PMID 28514442, 33961781]; CEP131 (IntAct) [PMID 27224062]; CEP164 (IntAct) [PMID 22863007]; CEP192 (BioGRID) [PMID 22895009]; CEP63 (IntAct) [PMID 35709258]; CHAT (IntAct) [PMID 32814053]; CRYAA (IntAct) [PMID 32814053]; DARS1 (IntAct) [PMID 27224062]; ERC1 (IntAct) [PMID 27224062]; ERC2 (IntAct) [PMID 27224062]; FBXO7 (BioGRID) [PMID 27503909]; FGFR3 (IntAct) [PMID 32814053]; FXR1 (IntAct/BioGRID) [PMID 24981860]; GIPC1 (IntAct) [PMID 32814053]; GSK3B (HPRD) [PMID 15752768]; GYG1 (IntAct) [PMID 27224062]; HNRNPL (BioGRID) [PMID 28611215]; IARS1 (BioGRID) [PMID 33961781]; IKBKG (IntAct/BioGRID) [PMID 28514442, 33961781]; KARS1 (IntAct/BioGRID) [PMID 27224062, 28514442, 33961781]; KLK6 (IntAct) [PMID 32814053]; LARS1 (IntAct/BioGRID) [PMID 28514442, 33961781]; LRRFIP2 (IntAct) [PMID 27224062].
SDCCAG8 interacts with MKRN2 (BioGRID) [PMID 32460013]; MYH10 (IntAct) [PMID 27224062]; MYH14 (IntAct) [PMID 27224062]; MYH9 (IntAct) [PMID 27224062]; MYO1C (IntAct) [PMID 27224062]; NAP1L2 (BioGRID) [PMID 33961781]; NINL (BioGRID) [PMID 28718761]; NUP62 (BioGRID) [PMID 33961781]; ODAD1 (BioGRID) [PMID 33961781]; OFD1 (IntAct/BioGRID) [PMID 26638075, 27173435, 27224062]; PLEC (IntAct) [PMID 27224062]; RABEP2 (IntAct/BioGRID) [PMID 27224062, 33961781]; RUVBL1 (IntAct) [PMID 29959317]; SCARA3 (IntAct/BioGRID) [PMID 26186194, 28514442, 33961781]; SDCBP (IntAct) [PMID 27224062]; SPTAN1 (IntAct) [PMID 27224062]; SPTBN1 (IntAct) [PMID 27224062]; SRSF2 (IntAct) [PMID 22863007]; TNS2 (IntAct/BioGRID) [PMID 25814554]; TPD52L2 (BioGRID) [PMID 24981860]; TRAF6 (IntAct) [PMID 17353931]; TSC1 (IntAct) [PMID 17355907]; UBE2K (IntAct/BioGRID) [PMID 26496610]; UBE2N (IntAct/BioGRID) [PMID 27173435]; ZNF423 (IntAct) [PMID 22863007].